Organism: Homo sapiens
Source: Rat Genome Database disease ontology annotations
Evidence codes: IAGP association of genotype and phenotype

Genes annotated directly (1):
- HKDC1 (hexokinase domain containing 1): IAGP from OMIM; IAGP from ClinVar PMID:25741868

Disease: retinitis pigmentosa 92
A retinitis pigmentosa characterized by relatively mild disease, with onset of night blindness and vision loss in the third to sixth decades of life that has material basis in homozygous mutation in the HKDC1 gene on chromosome 10q22.
Identifier: DOID:0061107
Synonyms: RP92
Parent terms: is a autosomal recessive disease; is a retinitis pigmentosa
